Factor: JRK (Jrk helix-turn-helix protein)
Species: Homo sapiens
Database: ChIP-Atlas target genes
Method: ChIP-seq peaks within 5 kb of the transcription start site, averaged over public experiments; at most 1,000 genes are listed

Genes ranked by mean peak score (1000):
NPAS4 XKR7 CSNK1G3 RNF43 ARL15 VMP1 PTRH2 DNAJB12 IQSEC3 L3MBTL1 NEDD8-MDP1 NEDD8 GMPR2 INSM2 PCDHB13 RIC1 ABI2 LRIG3 FAM24A LIN28A HTR5A FRG2C MEF2B NKX1-1 ASB8
ARHGEF16 SMIM17 ASF1B MTRNR2L1 CELSR3 L1CAM MAML2 RAB37 MTRNR2L2 MSH3 DHFR CHGB KCNH7 NR5A1 RANBP3 SNCB EIF4E1B GLRA1 NCDN KIAA0319L USP2 PRR18 UNC93A DUX4 PCM1
LMNA RB1CC1 CPLX2 BARHL1 KIDINS220 MED18 DLGAP3 FRG2 BCL2L13 PRMT2 MTRNR2L8 PCDHB8 PCDHB16 RNF213 SEPTIN9 RTBDN PCGF2 LHFPL5 MTMR3 APOLD1 C1D SLC17A6 ASGR2 PDE11A EPHA10
DECR2 ABCC6 SNAP25 GRSF1 C5orf15 C2CD4C H4C12 MAPK8IP2 FN3K CEP120 RBM15 PCNA GDAP1L1 SIGLEC10 LEMD3 UTS2B CCDC50 KDM3A IKBKG HEMK2 RIPK1 SLC7A6OS PRMT7 MYT1 DLGAP4
TESK2 SPOP HAPLN2 TAX1BP1 MRPL17 TINF2 PRDX1 STX16 SWSAP1 MAPK1IP1L CST3 NDUFAF5 LOC102724265 HPCA ESF1 VWC2L SLC39A3 ODC1 PIGL NCOR1 CASS4 IRF2BP1 FAM169A HES3 ZPBP2
IKZF3 MLLT6 ARMCX5-GPRASP2 ARMCX5 DBNL TIGD1 EIF4E2 SPRY2 TCEA2 SOX18 PLEKHM3 CLDN16 SHROOM1 MTIF2 GCFC2 KATNA1 HAAO AATF LOC388282 CASC3 JPH4 CDIP1 SLC30A6 LRRC37B MED23
CLPX GPSM2 RBM28 IPO4 RALGAPB PTPRN SST PIK3R3 CD46 CDK5RAP1 HECTD1 USP30 SVOP STMN3 RTEL1 SLC22A2 NEK2 ARHGAP27 EAPP SNRPB MFF DTD2 CDPF1 MOV10L1 RABGGTA
PMVK NIPAL2 RNF139 SPATA25 PIK3R5 NEURL2 CTSA CENPA C1orf54 APH1A NGFR HMGN1 CRNKL1 CFAP61 RBPJ ZNF337 RSPH3 SLC12A5 POLR2M NRL DCAF11 FRA10AC1 ANKRD36 WDR36 MMP24
SNRPB2 SCFD1 TRIP4 EIF1AD BANF1 C16orf95 SAYSD1 CHRM4 PAM16 RNF103-CHMP3 RMND5A OGDHL VGF DDX1 PMS2 AIMP2 ZC3H6 EXOC2 GSTK1 FANCL CHCHD5 DBP WTAP SOD2 TMEM181
AAR2 PRMT5 RFC1 MRPL44 MARCHF4 VSNL1 GLDN SDCBP DHDDS SRSF6 H4C11 EBAG9 LRRC59 TAT KANSL3 FER1L5 UBE2Q1 CYP21A2 CHGA SIRT4 PDE1C TOMM34 TCFL5 NPPB UNC80
CNPY3 MTF2 HDAC2 CCDC92B CSTF1 AURKA SDHAF3 EVI5 COG7 ANK1 NUP42 CCNL1 FAM227B DTWD1 RBSN PLXNB3 GTF3C3 GRM1 TACO1 MOB4 SLC45A4 E2F6 RNF130 DNAJC6 TEFM
REXO5 ERI2 ZSCAN12 USPL1 HMGB1 NRSN1 TUBGCP3 RPTOR EPM2A NR1D1 CDC16 PCK2 CPQ CTDSPL SLF1 NME1-NME2 NME1 KIAA0825 RPL10A TM9SF1 ABCA3 ZNF721 PIGG NDUFS3 KBTBD4
LOC112694756 MIPOL1 UTP11 SGF29 TUBB3 MC1R SCGN RPL37 RNASEH1 MRPL39 ZNF843 LSM4 CRH ZFYVE27 DCP1A SCAMP5 EXOSC6 CCDC107 THOC3 SLC25A21 RAD50 PGRMC2 MSL2 C14orf93 BCL7B
AARS2 NUF2 NOL7 HBQ1 HBA1 CLSTN1 MYNN ENOSF1 CPNE2 ACTRT3 ZNF319 USB1 RPS7 ITPRID2 DCAF10 MRPL21 IGHMBP2 ABCC10 SLC35A3 PSMD3 NUP54 LDAH H3C10 H2BC13 H2AC13
NSUN5 MIA2 C1QBP BRMS1L TBC1D13 RNF115 POLR3C NOC3L CCDC88A SUPT7L SLC4A1AP SAR1B GMCL1 EPB41 CCNC LTB4R GBE1 CIDEB NSA2 MBOAT4 GFM2 ZNF292 DYRK4 SRRM3 DUS2
DDX28 ATP5F1E PSMF1 METTL9 H4C15 H4C14 PTP4A2 PDE6D COPS7B BIRC6 ATIC ABCF1 H4C3 H1-6 BHLHE40 AP3S2 FITM2 HMGA1 RPL31 TCAIM PSMD14 NDUFAF1 TMEM18 INTS2 CDCA7
TIPRL RWDD1 FNDC3A RIIAD1 CELF3 INTS12 GSTCD G2E3 LONP2 ABCC11 TMEM242 PRKDC MDP1 MCM4 CHMP4A GTF2H2C_2 SEC23A RPS15A RBM18 MRRF ERBB2 HDAC4 WDR74 PDE4C GOT2
ESYT3 SRSF1 PEX3 ADAT2 POLE4 LUC7L MRPS30 H4C4 IDH3B DHRS4L2 SLC25A53 SENP1 PFKM BPTF SMIM26 RESP18 GINS1 NHLRC1 C17orf75 ITGAE ZNF219 TMEM253 MATCAP1 FURIN EXOC3L1
PSMD12 NDUFA12 DSTYK THUMPD3 MRPL3 DOCK6 SIRT5 SF3A2 PLEKHJ1 NBPF1 LMCD1 RBBP9 CNOT3 ZNF165 RPL27 RBM45 NPIPB9 MRPS23 ADNP MRPL45 TSLIG3B ERCC5 USP4 NME6 IST1
SLC25A51 PGBD5 CDH15 SLC51B DNAJC19 CYB5R4 KIAA1586 FAM187A FAM133B EFTUD2 DNAAF19 BAZ2B PHF20 LRP2BP ANKRD37 ANKRD36C CLK1 VRK2 RPS6 OARD1 NFYA BPGM COL23A1 SOS1 MRPL58
TUBA1B NEUROD1 NME7 BLZF1 PPP2R5C HARS2 HARS1 ADK RGS3 TMEM169 SSTR5 SLC17A9 PECR IPMK CISD1 CCL20 ASPH ZSCAN30 MPHOSPH10 MCEE TMEM268 DMAP1 DHX40 PSMD9 HPD
ATG5 SCAND1 MRTFB BRMS1 B4GAT1 STX18 PSMC3IP PALB2 DCTN5 RERE PMS1 ORMDL1 GTF2H2 MED4 IRF9 VTA1 NMBR STARD9 FUS EFCAB13 POLR2J3 PARL MARCHF7 COMMD1 SLBP
OPA1 ZSCAN26 UBAP2 TBC1D19 SMIM14 LTV1 LRFN3 HES6 CUL5 CMTR2 RUSF1 LCLAT1 GTF2H2C GOPC ACYP2 ZNF473 VRK3 EIF2B3 WASHC2C OPRL1 MED31 LKAAEAR1 E2F3 CBFA2T2 C17orf100
NUDT4 KAT5 FAM151B TMEM101 SF3A3 IARS1 CCDC66 SLC12A6 NUTM1 NOP10 ATP5MC2 TK2 SLC44A1 SHLD1 PSME4 NXF1 LAMTOR5 GMEB2 CNTRL CKLF-CMTM1 CKLF C5 TTC14 TRPM8 SUMO1
AIP AGGF1 SCAND3 STK4 PYGB MRPS18C HELQ IFT38 C16orf90 ZBTB45 PRR3 NAA20 METTL8 GNL1 DCAF17 DARS2 CENPL C14orf119 ACIN1 ZCCHC7 SPAG4 RAD54L2 ZSWIM7 TTC19 LIMK2
CWC25 RBM12 PALS1 CPNE1 ACAD9 PROCR MRM3 GLOD4 FAM177A1 DHRS4 UNG CCDC83 ALKBH2 UGGT1 EXD1 EIF2S2 CHP1 CEMIP CCAR2 C8orf58 ZMYND10 RANBP2 PCNX4 NPRL2 CYB561D2
CAMLG TTI1 TRMT6 RPRD1B RPL5 NGDN MCM8 LTBR F7 PCDH8 ZNF391 DYNLT2 ERMARD WDR48 SNX5 SCN11A RSL1D1 MGME1 WASHC5 SPHK1 SH3YL1 NSMCE2 NRSN2 MRPL53 DR1
CNNM3 CHD8 ACP1 TATDN3 PPP4R3B NSL1 NDUFS7 MNAT1 GRIA2 ARL14EP OR2T1 NUBP1 NFATC4 KRR1 CERS6 TMEM230 SRP54 ZKSCAN2 WDR35 SUPT16H MORN2 DHX57 ABHD12 VPS16 PCED1A
PRORP PPP2R3C GSTA4 GEMIN2 RPL23 NEU4 MCL1 H4C2 H3C2 ANAPC11 ALYREF TTC4 TDP2 SLC6A12 NUFIP2 HS3ST2 ACOT13 ZDHHC17 HHATL THUMPD2 SCAF11 NPIPB6 FANCD2 DNAJC11 PKP4
HM13 GTPBP8 COPS8 CCDC148 MST1L LANCL1 ISOC1 FMNL3 CPS1 TRIL SAXO1 RRAGA ROMO1 PIKFYVE ORC4 NFS1 MBD5 LSM12 G6PC3 COMMD2 AGPS SUPT5H SPEF2 NCOA3 MRPS31
CPPED1 ZFPM1 SLC35F5 SLC19A3 SLC16A3 RNF149 PTDSS1 NUP62 MTERF3 IL4I1 H1-2 ATF5 ZNF354B TRIM74 TRIM73 TAF4 CALM2 NOP14 NANP GRK4 DNA2 UTS2R USP40 UBR2 ALG1
TBL3 POLR1B MRPL27 MRPL19 HEATR5A EME1 TRIAP1 SNX17 FST EIF2B4 ARL6IP1 TBCD PRRT2 MAZ HERPUD1 ATR PPY NID1 EIF3B ZCCHC3 GJA10 CCT2 BAIAP2 SLC24A1 SF3B5
NDUFC2-KCTD14 NDUFC2 INTS14 VPS25 CCDC116 UCHL5 UBOX5 RO60 PPIG PAQR4 NFE2L2 MITD1 LDHA KREMEN2 FASTKD5 H3C3 H2BC3 ACTR3 ZFP1 TMX3 NUS1 FOXJ3 COA7 CCDC102B UFL1
THOP1 SGTA RBL1 POLDIP3 HASPIN CEP192 SULT1A4 SULT1A3 PPP1R3E LSM14A HPCAL1 FOXP1 FASTKD1 BCL2L2-PABPN1 BCL2L2 BCKDK ZNF638 ZNF232 USP6 USP14 PTPN4 PLS1 PFDN4 NOL10 LHX8
CTF1 BCL7C TOR1AIP2 TOR1AIP1 SDR39U1 RPL37A GMNN EIF2D ZNF23 SNF8 SLC33A1 SF3B6 FAM228B DHX8 FAAH EPB41L4B TSEN54 POMP POLR3E PIGF DPY19L4 CRIPT CASKIN2 WDR33 TMEM14B
SURF6 RGPD8 RGPD5 OXA1L MTHFD1 LSM2 HBS1L ZNF451 DCPS PTGES3 FASN CITED2 VPS33A VPS29 USP36 TSPAN12 RRN3 RAD9B NAGK KPNB1 H2BC14 H2AC14 AHI1 ZKSCAN8 SLC35D1
RIF1 PNP PHETA2 NAGA AKAP10 USP37 TPK1 SPRYD4 RUVBL1 FBXL17 EEFSEC CTNNA2 CNOT9 ALCAM TPH2 RPP21 RIOK2 IFNGR1 GPN1 CCDC121 TUBD1 TMEM170A RPS6KB1 RNF125 PSMB5
GCKR FNDC4 CPNE4 ZNF644 WASHC1 SLC38A1 RPS15 DCLRE1C CRLS1 ALG10B IFT56 RGPD6 HMGN4 TEX14 RAD51C MTERF1 KLHL27 TMA16 TANK SNRPD1 NMI NFATC2 KIF16B SNRPG SLC25A26
PPP1CB NHEJ1 NABP1 TSLIG3A CFAP20 MTRFR AP1G2 TRMT61B NOP9 NFE2L1 DNAJC9 DHRS1 SAMD10 PRPF6 NTSR2 METTL15 KIF18A AXIN2 AQR SETSIP PPARD MANBAL EIF3CL EIF3C BTBD8
ANO10 ABHD5 SNRNP200 LYRM2 GPR158 CDC27 C10orf88 UBE2M RPLP1 PPM1D PBX3 OSBPL8 MXD1 CHMP2A SPAG16 SLC25A10 PNPT1 KRTAP10-6 FBXO9 CILK1 ANKRD36B UGT1A1 RMND1 ERLEC1 ASB3
